Organism: Xenopus tropicalis
Source: Gene Ontology annotations
Aspect: cellular component
Evidence codes: IEA electronic annotation

Genes annotated directly (1):
- snd1 (staphylococcal nuclease and tudor domain containing protein 1): part of, IEA

Further genes annotated to more specific terms (8):
ago1, ago4, blvrb, dicer1, tarbp2, ago3, ago2, prkra

GO term: RNAi effector complex
Any protein complex that mediates the effects of small interfering RNAs on gene expression. Most known examples contain one or more members of the Argonaute family of proteins.
Identifier: GO:0031332
Parent terms: is a ribonucleoprotein complex
Child terms with annotated genes: RISC complex (8)
